# glutamatergic synapse

Organism: Homo sapiens
Source: Gene Ontology annotations
Aspect: cellular component
Evidence codes: EXP inferred from experiment; IBA biological aspect of ancestor; IDA direct assay; IEA electronic annotation; IEP expression pattern; IMP mutant phenotype; ISS sequence or structural similarity; NAS non-traceable author statement

A synapse that uses glutamate as a neurotransmitter.

Genes annotated directly (75):
- ABR (ABR activator of RhoGEF and GTPase): is active in, IBA | part of, ISS
- ABTB3 (ankyrin repeat and BTB domain containing 3): located in, IEA
- ACTB (actin beta): is active in, EXP (part of hippocampal formation) PMID:18341992; IDA (part of hippocampal formation) PMID:18341992; IMP (part of hippocampal formation) PMID:18341992
- ACTN1 (actinin alpha 1): is active in, IDA (part of hippocampal formation) PMID:29429936; IMP (part of hippocampal formation) PMID:29429936
- AGO2 (argonaute RISC catalytic component 2): is active in, IDA (part of hippocampal formation) PMID:29735530; IMP (part of hippocampal formation) PMID:29735530
- AKAP9 (A-kinase anchoring protein 9): is active in, IDA PMID:10390370; IMP PMID:10390370
- APOE (apolipoprotein E): is active in, IDA (part of cerebral cortex) PMID:22637583; IEP (part of cerebral cortex) PMID:22637583; IEA
- APPL1 (adaptor protein, phosphotyrosine interacting with PH domain and leucine zipper 1): is active in, IDA (part of hippocampal formation) PMID:21236345; IMP (part of hippocampal formation) PMID:21236345
- ARHGAP22 (Rho GTPase activating protein 22): is active in, IDA (part of hippocampal formation) PMID:21926414; IMP (part of hippocampal formation) PMID:21926414
- ARHGAP39 (Rho GTPase activating protein 39): is active in, IDA (part of hippocampal formation) PMID:24656827; IMP (part of hippocampal formation) PMID:24656827
- ASIC1 (acid sensing ion channel subunit 1): is active in, IDA (part of cerebral cortex) PMID:32996060; IMP (part of cerebral cortex) PMID:32996060; IBA; IEA
- ATP2B2 (ATPase plasma membrane Ca2+ transporting 2): is active in, IDA (part of brain) PMID:7929331; IMP (part of brain) PMID:7929331; NAS (part of brain) PMID:7929331; IEA | located in, IEA
- ATP2B3 (ATPase plasma membrane Ca2+ transporting 3): is active in, IDA (part of brain) PMID:18029012; IMP (part of brain) PMID:18029012; NAS (part of brain) PMID:18029012 | located in, IEA
- BCR (BCR activator of RhoGEF and GTPase): is active in, IBA; IEA | part of, ISS
- CACNG5 (calcium voltage-gated channel auxiliary subunit gamma 5): is active in, IDA (part of olfactory bulb) PMID:18817736; IMP (part of olfactory bulb) PMID:18817736; IEA
- CDKL5 (cyclin dependent kinase like 5): is active in, IDA (part of cerebral cortex) PMID:22922712; IDA (part of hippocampal formation) PMID:22922712; IMP (part of cerebral cortex) PMID:22922712; IMP (part of hippocampal formation) PMID:22922712
- CLASP2 (cytoplasmic linker associated protein 2): is active in, IDA (part of hippocampal formation) PMID:23035100; IMP (part of hippocampal formation) PMID:23035100
- CLCN3 (Cl-/H+ antiporter 3): is active in, IDA (part of brain) PMID:11182090; IEP (part of brain) PMID:11182090; IMP (part of brain) PMID:11182090
- DISC1 (DISC1 scaffold protein): is active in, IDA (part of neocortex) PMID:16736468; IEA
- DLG4 (discs large MAGUK scaffold protein 4): located in, IEA
- DOCK1 (dedicator of cytokinesis 1): is active in, IDA (part of hippocampal formation) PMID:21900250; IMP (part of hippocampal formation) PMID:21900250
- DYNLL2 (dynein light chain LC8-type 2): is active in, IDA (part of hippocampal formation) PMID:22328512; IMP (part of hippocampal formation) PMID:22328512; IEA
- GRIK1 (glutamate ionotropic receptor kainate type subunit 1): located in, NAS PMID:21893069; NAS PMID:34706237
- GRIK2 (glutamate ionotropic receptor kainate type subunit 2): is active in, IEA | located in, NAS PMID:21893069; NAS PMID:34706237
- GRIK3 (glutamate ionotropic receptor kainate type subunit 3): is active in, IEA | located in, NAS PMID:34706237
- GRIK4 (glutamate ionotropic receptor kainate type subunit 4): located in, NAS PMID:34706237
- GRIK5 (glutamate ionotropic receptor kainate type subunit 5): located in, NAS PMID:34706237
- GSK3B (glycogen synthase kinase 3 beta): is active in, EXP (part of hippocampal formation) PMID:17989287; IDA (part of hippocampal formation) PMID:17989287; IMP (part of hippocampal formation) PMID:17989287; IBA; 1 more
- HRAS (HRas proto-oncogene, GTPase): is active in, IDA (part of hippocampal formation) PMID:12202034; IMP (part of hippocampal formation) PMID:12202034
- IL1RAPL1 (interleukin 1 receptor accessory protein like 1): is active in, IDA (part of hippocampal formation) PMID:21926414; IMP (part of hippocampal formation) PMID:21926414 | located in, IEA
- IL1RAPL2 (interleukin 1 receptor accessory protein like 2): is active in, IDA (part of hippocampal formation) PMID:21926414; IMP (part of hippocampal formation) PMID:21926414 | located in, IEA
- ITGB3 (integrin subunit beta 3): is active in, EXP (part of hippocampal formation) PMID:18549786; IDA (part of hippocampal formation) PMID:18549786; IMP (part of hippocampal formation) PMID:18549786; IEA
- LIMK1 (LIM domain kinase 1): is active in, IDA (part of hippocampal formation) PMID:25884247; IMP (part of hippocampal formation) PMID:25884247
- LRRTM3 (leucine rich repeat transmembrane neuronal 3): is active in, IDA (part of brain) PMID:26776509; IDA (part of hippocampal formation) PMID:26776509; IMP (part of brain) PMID:26776509; IMP (part of hippocampal formation) PMID:26776509; 1 more
- NLGN1 (neuroligin 1): located in, NAS PMID:16846852
- NLGN4X (neuroligin 4 X-linked): is active in, IDA (part of cerebral cortex) PMID:31257103; IMP (part of cerebral cortex) PMID:31257103
- NOS1AP (nitric oxide synthase 1 adaptor protein): is active in, IDA (part of hippocampal formation) PMID:26869880; IEP (part of hippocampal formation) PMID:26869880; IMP (part of hippocampal formation) PMID:26869880
- NPTX1 (neuronal pentraxin 1): is active in, IDA PMID:27986928; IMP PMID:27986928; IEA
- NPTX2 (neuronal pentraxin 2): is active in, IDA PMID:27986928; IMP PMID:27986928
- NPTXR (neuronal pentraxin receptor): is active in, IDA (part of brain) PMID:27986928; IMP (part of brain) PMID:27986928
- NRG1 (neuregulin 1): is active in, IDA (part of hippocampal formation) PMID:16221846; IMP (part of hippocampal formation) PMID:16221846
- NRG3 (neuregulin 3): is active in, IDA (part of neocortex) PMID:29114105; IMP (part of neocortex) PMID:29114105 | located in, IEA
- NRXN1 (neurexin 1): located in, NAS PMID:16846852
- OPHN1 (oligophrenin 1): is active in, EXP (part of hippocampal formation) PMID:24966368; IDA (part of hippocampal formation) PMID:24966368; IMP (part of hippocampal formation) PMID:24966368; IEA
- OSBPL2 (oxysterol binding protein like 2): is active in, IDA (part of hippocampal formation) PMID:36577376; IEA
- PIN1 (peptidylprolyl cis/trans isomerase, NIMA-interacting 1): is active in, IDA (part of cerebral cortex) PMID:28458925; IEP (part of cerebral cortex) PMID:28458925 | located in, IEA
- PRSS12 (serine protease 12): is active in, IDA (part of cerebral cortex) PMID:12459588; IBA; IEA | located in, IEA
- PTPRD (protein tyrosine phosphatase receptor type D): is active in, IDA (part of hippocampal formation) PMID:21926414; IMP (part of hippocampal formation) PMID:21926414 | located in, IEA
- RAB11A (RAB11A, member RAS oncogene family): is active in, IDA (part of hippocampal formation) PMID:26565907; IMP (part of hippocampal formation) PMID:26565907; IEA
- RAC1 (Rac family small GTPase 1): is active in, IDA (part of hippocampal formation) PMID:15800193; IMP (part of hippocampal formation) PMID:15800193; IDA (part of hippocampal formation) PMID:24352656; IMP (part of hippocampal formation) PMID:24352656; 1 more
- RAC3 (Rac family small GTPase 3): is active in, IDA (part of hippocampal formation) PMID:21297961; IMP (part of hippocampal formation) PMID:21297961; IEA
- RAP1A (RAP1A, member of RAS oncogene family): is active in, IDA (part of hippocampal formation) PMID:12202034; IMP (part of hippocampal formation) PMID:12202034
- RELA (RELA proto-oncogene, NF-kB subunit): is active in, IDA (part of hippocampal formation) PMID:12947408; IMP (part of hippocampal formation) PMID:12947408
- RHOA (ras homolog family member A): is active in, IDA (part of hippocampal formation) PMID:21423166; IMP (part of hippocampal formation) PMID:21423166; IDA (part of hippocampal formation) PMID:24352656; IMP (part of hippocampal formation) PMID:24352656
- RHOG (ras homolog family member G): is active in, IDA (part of hippocampal formation) PMID:21900250; IMP (part of hippocampal formation) PMID:21900250
- SLC4A8 (solute carrier family 4 member 8): located in, ISS (part of brain); ISS (part of hippocampal formation); IEA
- SLITRK1 (SLIT and NTRK like family member 1): is active in, IDA (part of hippocampal formation) PMID:23345436; IMP (part of hippocampal formation) PMID:23345436; IBA; IEA
- SLITRK2 (SLIT and NTRK like family member 2): is active in, IDA (part of hippocampal formation) PMID:23345436; IMP (part of hippocampal formation) PMID:23345436; IDA (part of hippocampal formation) PMID:27273464; IMP (part of hippocampal formation) PMID:27273464; 1 more
- SLITRK4 (SLIT and NTRK like family member 4): is active in, IDA (part of hippocampal formation) PMID:23345436; IMP (part of hippocampal formation) PMID:23345436; IBA
- SNX27 (sorting nexin 27): is active in, IDA (part of hippocampal formation) PMID:33330482; IMP (part of hippocampal formation) PMID:33330482; IEA
- SPTB (spectrin beta, erythrocytic): is active in, IDA (part of hippocampal formation) PMID:21297961; IMP (part of hippocampal formation) PMID:21297961; IEA
- SRCIN1 (SRC kinase signaling inhibitor 1): is active in, IDA (part of hippocampal formation) PMID:25771685; IMP (part of hippocampal formation) PMID:25771685
- SRGAP2B (SLIT-ROBO Rho GTPase activating protein 2B): is active in, IDA (part of cerebral cortex) PMID:31822692; IMP (part of cerebral cortex) PMID:31822692; IBA
- SRGAP2C (SLIT-ROBO Rho GTPase activating protein 2C): is active in, IDA (part of cerebral cortex) PMID:22559944; IMP (part of cerebral cortex) PMID:22559944; IDA (part of cerebral cortex) PMID:31822692; IMP (part of cerebral cortex) PMID:31822692; 1 more
- STX4 (syntaxin 4): is active in, IDA (part of hippocampal formation) PMID:27662481; IMP (part of hippocampal formation) PMID:27662481; IEA | located in, IEA
- SYN2 (synapsin II): located in, IEA
- SYT17 (synaptotagmin 17): is active in, IDA (part of hippocampal formation) PMID:31387992; IMP (part of hippocampal formation) PMID:31387992
- TAMALIN (trafficking regulator and scaffold protein tamalin): is active in, IBA; IEA | located in, IEA
- TRIO (trio Rho guanine nucleotide exchange factor): is active in, IDA (part of hippocampal formation) PMID:26858404; IMP (part of hippocampal formation) PMID:26858404
- USP6 (ubiquitin specific peptidase 6): is active in, IDA (part of hippocampal formation) PMID:31841517; IEP (part of hippocampal formation) PMID:31841517; IMP (part of hippocampal formation) PMID:31841517
- VPS18 (VPS18 core subunit of CORVET and HOPS complexes): is active in, EXP (part of hippocampal formation) PMID:17027648; IDA (part of hippocampal formation) PMID:17027648; IMP (part of hippocampal formation) PMID:17027648
- WNT3A (Wnt family member 3A): is active in, IDA (part of hippocampal formation) PMID:18986540; IMP (part of hippocampal formation) PMID:18986540; IEA
- WNT5A (Wnt family member 5A): is active in, IDA (part of hippocampal formation) PMID:18986540; IMP (part of hippocampal formation) PMID:18986540; IDA (part of hippocampal formation) PMID:27402827; IMP (part of hippocampal formation) PMID:27402827; 1 more
- WNT7A (Wnt family member 7A): is active in, EXP (part of hippocampal formation) PMID:20530549; IDA (part of hippocampal formation) PMID:20530549; IMP (part of hippocampal formation) PMID:20530549; IEA
- YWHAZ (tyrosine 3-monooxygenase/tryptophan 5-monooxygenase activation protein zeta): is active in, IDA (part of hippocampal formation) PMID:16959763; IMP (part of hippocampal formation) PMID:16959763

Genes annotated directly: is active in, IEA (418):
ABHD17A ABHD17B ABHD17C ABHD6 ABI3 ABL1 ABLIM3 ACAN ACP4 ACTC1 ACTN2 ADAM10 ADAM23 ADCY1 ADORA2A ADORA2B ADRA2A AGAP3 AKT1 ALS2 AMOT ANO1 ANP32E AP2A1 AP2B1
AP2M1 AP3D1 AP3M2 ARC ARF4 ARF6 ARFGEF2 ARHGAP44 ARHGEF15 ARPC1A ARPC2 ARPC5L ARRB2 ATAD1 ATG16L1 ATG5 ATP2B1 ATP2B4 BAIAP2 BCAN BDNF BIN1 BRAF BRINP1 BTBD9
C1QA C1QBP C1QL2 C1QL3 C9orf72 CACNA1A CACNB4 CACNG2 CACNG3 CACNG4 CACNG7 CACNG8 CADM1 CALB1 CALR CAMKV CAP1 CARMIL3 CASP3 CASR CBLN2 CBLN4 CDC42 CDH1 CDH10
CDH11 CDH6 CDH8 CFL1 CHRM1 CLSTN2 CLTC CNIH3 CNNM2 CNR1 CNRIP1 CNTN1 CNTNAP1 CNTNAP2 CORO1A CORO1B CPLX1 CPLX2 CPNE4 CPSF2 CPT1C CRELD1 CRHR1 CRIPT CRTAC1
CSMD2 CSPG5 CTBP1 CTNNB1 CTTN CUL3 DAAM1 DAB1 DACT1 DAG1 DAPK1 DBNL DGCR8 DGKE DGKQ DIXDC1 DLG1 DLG2 DLG5 DNAJB1 DOC2A DOCK10 DOCK4 DPYSL5 DRD1
DRD4 DROSHA DRP2 DSTN DVL1 DVL3 EEA1 EEF2 EEF2K EFR3A EGLN1 EHD1 EIF4A3 EIF4E ELAVL1 ELMO1 ELMOD1 EPB41L3 EPHA4 EPHA7 EPHB1 EPHB2 EPS15 ERBB4 ERBIN
FAAH FABP5 FAM107A FAM81A FARP1 FBXL20 FBXO2 FBXO45 FGF22 FILIP1 FLNA FLOT1 FLOT2 FLRT2 FLRT3 FUS FXR1 FYN FZD3 FZD4 GABBR1 GABRD GABRR1 GHRL GHSR
GIPC1 GIT1 GNAO1 GPC4 GPM6A GRIA1 GRID1 GRID2 GRID2IP GRIN2A GRIN2C GRIN2D GRIN3A GRIP2 GRM1 GRM2 GRM3 GRM5 GRM7 GUCY1A1 GUCY1B1 HCN1 HIP1 HIP1R HNRNPD
HOMER1 HOMER2 HPCA HTR2A HTR4 ICAM5 IGF1 IGSF9 IL1RAP IQSEC1 ITGA3 ITGA5 ITGB1 ITPKA ITSN1 JAK2 KCNA2 KCND2 KCNJ2 KCNJ8 KIF3B KIFAP3 KPNA1 LAMA5 LATS1
LGI1 LIN7C LPAR1 LPAR2 LRFN3 LRRK2 LRRTM2 LYN LZTS1 MAP1B MAP1LC3A MAP2K1 MAPK3 MARK1 MDM2 MIB1 MLF2 MOB4 MYH10 MYO6 NAE1 NAPA NAPB NCDN NCKIPSD
NEDD4 NEDD8 NEURL1 NGEF NOTCH1 NRGN NRN1 NRP1 NTN1 NTNG1 NTNG2 NUDT3 NUMB NUMBL NXPH1 OGT P2RX1 P2RX6 P2RY1 PACSIN2 PAFAH1B1 PAK2 PCDH17 PCDH8 PDE10A
PDXP PFN1 PFN2 PGRMC2 PHF24 PI4K2A PIAS1 PIAS3 PIK3C3 PIP5K1C PJA2 PLAT PLCB1 PLEKHA5 PLPPR4 PLXNA1 PLXNB1 PLXND1 PPFIA2 PPFIA3 PPM1H PPP1CA PPP1CC PPP1R9B PPP2R1B
PPP2R2A PPP3CB PPP3CC PPP3R1 PRAF2 PRICKLE1 PRKACA PRKAR1A PRKAR1B PRKAR2B PRKCI PRKN PRR7 PRRT2 PRUNE2 PSEN1 PTK2B PTPN1 PTPRS PUM2 PURA RAB17 RAB4A RAB8A RABAC1
RABEP1 RAP1B RASGRF2 RGS14 RGS7 RGS7BP RGS9 RMDN3 RNF10 RPL22 RPS6KB1 RTN4 RTN4R S1PR2 SACM1L SARM1 SCN10A SEMA3F SEMA4B SEMA4C SEMA4F SENP1 SH3KBP1 SHANK1 SHISA6
SHISA9 SHROOM4 SIGMAR1 SIPA1L3 SLC12A5 SLC16A7 SLC17A5 SLC17A8 SLC1A2 SLC1A6 SLC30A3 SLC6A17 SNAP25 SNX6 SORCS3 SOS1 SPARCL1 SPTBN1 SPTBN2 SQSTM1 SRPX2 STAT3 STAU1 STAU2 STK38
STRN4 STX1A STX3 SUMO3 SV2A SYN3 SYNDIG1 SYNGAP1 SYNPO SYT1 SYT10 SYT4 TAFA4 TFRC THY1 TMEM108 TNIK TNR TPD52 TRIM47 TSPOAP1 UBE2I UBE2M UBE3A UBE3B
USP14 USP46 USP8 VANGL2 VAPB VASP VCP VPS26B VPS35 VWC2 WASF3 WASL WDR1 YWHAH ZDHHC17 ZDHHC2 ZDHHC5 ZDHHC8

Genes annotated directly: is active in, IBA (22):
ADGRL3, ANKS1B, ARHGAP32, ARHGAP33, C1QB, CADPS, DGKZ, DLGAP1, DLGAP2, EFNB1, INPP4A, PCDH7, PCLO, RIMBP2, SEMA3A, SH3GL1, SIPA1L2, SRGAP2, TANC1, TENM1, TENM2, TENM3

Genes annotated directly: is active in, IBA; IEA (32):
- LRFN4 (leucine rich repeat and fibronectin type III domain containing 4)
- PRRT1 (proline rich transmembrane protein 1)
- CNKSR2 (connector enhancer of kinase suppressor of Ras 2)
- EFNB3 (ephrin B3)
- NSG1 (neuronal vesicle trafficking associated 1)
- CASKIN1 (CASK interacting protein 1)
- TENM4 (teneurin transmembrane protein 4)
- SH3GL2 (SH3 domain containing GRB2 like 2, endophilin A1)
- CADPS2 (calcium dependent secretion activator 2)
- PCDH9 (protocadherin 9)
- TRAF6 (TNF receptor associated factor 6)
- ACTBL2 (actin beta like 2)
- PTPRO (protein tyrosine phosphatase receptor type O)
- CBLN1 (cerebellin 1 precursor)
- DRD2 (dopamine receptor D2)
- LRFN5 (leucine rich repeat and fibronectin type III domain containing 5)
- ADGRA1 (adhesion G protein-coupled receptor A1)
- NSG2 (neuronal vesicle trafficking associated 2)
- CALY (calcyon neuron specific vesicular protein)
- LRRC4B (leucine rich repeat containing 4B)
- GRIPAP1 (GRIP1 associated protein 1)
- C1QC (complement C1q C chain)
- DGKI (diacylglycerol kinase iota)
- DLGAP3 (DLG associated protein 3)
- EFNB2 (ephrin B2)
- LRRC4 (leucine rich repeat containing 4)
- LRRC4C (leucine rich repeat containing 4C)
- NRP2 (neuropilin 2)
- BSN (bassoon presynaptic cytomatrix protein)
- CTTNBP2 (cortactin binding protein 2)
- SH3GL3 (SH3 domain containing GRB2 like 3, endophilin A3)
- DLGAP4 (DLG associated protein 4)

Genes annotated directly: is active in, IEA | located in, IEA (4):
- EPS8 (EGFR pathway substrate 8, signaling adaptor)
- GSG1L (GSG1 like)
- NETO1 (neuropilin and tolloid like 1)
- NETO2 (neuropilin and tolloid like 2)

Shown not to apply (1):
- SHISA7 (shisa family member 7): located in, ISS

Complexes and other annotated entities (20):
- GLUK1-GLUK3-GLUK4 glutamate ionotropic kainate-type receptor complex: located in, NAS PMID:34706237
- GLUK1-GLUK2 glutamate ionotropic kainate-type receptor complex: located in, NAS PMID:34706237
- Amyloid-beta protein 42 oligomeric complex: colocalizes with, IDA (part of hippocampal neuron) PMID:17251419
- GLUK3-GLUK5 glutamate ionotropic kainate-type receptor complex: located in, NAS PMID:34706237
- GLUK1-GLUK2-GLUK4 glutamate ionotropic kainate-type receptor complex: located in, NAS PMID:34706237
- GluK1 glutamate ionotropic kainate-type receptor complex: located in, NAS PMID:21893069
- GLUK1-GLUK3-GLUK5 glutamate ionotropic kainate-type receptor complex: located in, NAS PMID:34706237
- GLUK1-GLUK5 glutamate ionotropic kainate-type receptor complex: located in, NAS PMID:34706237
- GLUK3-GLUK4 glutamate ionotropic kainate-type receptor complex: located in, NAS PMID:34706237
- GLUK2-GLUK5 glutamate ionotropic kainate-type receptor complex: located in, NAS PMID:34706237
- GLUK3 glutamate ionotropic kainate-type receptor complex: located in, NAS PMID:34706237
- GLUK1-GLUK4 glutamate ionotropic kainate-type receptor complex: located in, NAS PMID:34706237
- NLGN1(+SSA+SSB) - NRXN1-beta(-SS4) complex: located in, NAS PMID:16846852
- GLUK1-GLUK2-GLUK3-GLUK4 glutamate ionotropic kainate-type receptor complex: located in, NAS PMID:34706237
- GLUK2-GLUK4 glutamate ionotropic kainate-type receptor complex: located in, NAS PMID:34706237
- GluK2 glutamate ionotropic kainate-type receptor complex: located in, NAS PMID:21893069
- GLUK1-GLUK3 glutamate ionotropic kainate-type receptor complex: located in, NAS PMID:34706237
- GLUK1-GLUK2-GLUK3-GLUK5 glutamate ionotropic kainate-type receptor complex: located in, NAS PMID:34706237
- GLUK2-GLUK3 glutamate ionotropic kainate-type receptor complex: located in, NAS PMID:34706237
- GLUK1-GLUK2-GLUK5 glutamate ionotropic kainate-type receptor complex: located in, NAS PMID:34706237

Further genes annotated to more specific terms (10):
- ADGRB3 (adhesion G protein-coupled receptor B3)
- C1QL1 (complement C1q like 1)
- CHD4 (chromodomain helicase DNA binding protein 4)
- GRN (granulin precursor)
- NLGN3 (neuroligin 3)
- NLGN4Y (neuroligin 4 Y-linked)
- PLXNA4 (plexin A4)
- PLXNC1 (plexin C1)
- SORT1 (sortilin 1)
- TMEM240 (transmembrane protein 240)

Identifier: GO:0098978
Parent terms: is a synapse
Child terms with annotated genes: asymmetric, glutamatergic, excitatory synapse (17)
